# anterograde dendritic transport of messenger ribonucleoprotein complex (GO:0098964)

Organism: Homo sapiens
Source: miEAA, GO Annotations indirect mature

microRNAs (31):
hsa-miR-4425, hsa-miR-30a-5p, hsa-miR-6513-5p, hsa-miR-30b-5p, hsa-miR-6728-5p, hsa-miR-122-5p, hsa-miR-30e-5p, hsa-miR-190a-3p, hsa-miR-16-5p, hsa-miR-218-2-3p, hsa-miR-5011-5p, hsa-miR-30d-3p, hsa-miR-16-1-3p, hsa-miR-27a-3p, hsa-miR-132-3p, hsa-miR-450b-3p, hsa-miR-30e-3p, hsa-miR-9-5p, hsa-miR-222-5p, hsa-miR-374a-5p, hsa-miR-30d-5p, hsa-miR-4781-3p, hsa-miR-877-5p, hsa-miR-30c-5p, hsa-miR-5089-5p,
hsa-miR-374b-5p, hsa-miR-218-5p, hsa-miR-3147, hsa-miR-769-3p, hsa-miR-30a-3p, hsa-miR-1290
